# tubulin binding

Organism: Aspergillus nidulans FGSC A4
Source: Gene Ontology annotations
Aspect: molecular function
Evidence codes: IBA biological aspect of ancestor; IEA electronic annotation; ISS sequence or structural similarity

Binding to monomeric or multimeric forms of tubulin, including microtubules.

Genes annotated directly (6):
- ANIA_04033 (putative prefoldin subunit 2): enables, IEA
- nudA (dynein heavy chain): enables, ISS PMID:8134356
- ANIA_06176 (putative tubulin-specific chaperone Rbl2): enables, IBA
- ANIA_05829 (putative nuclear migration protein): enables, IBA
- alpA (protein alpA): enables, IEA
- apsA (protein apsA): enables, IBA

Further genes annotated to more specific terms (48):
- ANIA_00108 (tubulin-specific chaperone D)
- ANIA_00143 (DASH complex subunit DAD3 family protein)
- ANIA_01005 (protein gcpF)
- ANIA_01093 (dynamin-related GTPase MGM1)
- ANIA_01309 (uncharacterized protein)
- ANIA_01322 (putative dynamin family GTPase)
- ANIA_01912 (putative dynamin GTPase)
- ANIA_02128 (putative microtubule associated protein (Ase1))
- ANIA_02176 (protein gcpD)
- ANIA_02686 (DASH complex subunit DAD1)
- ANIA_03124 (kinesin family protein)
- ANIA_03721 (kinesin family protein)
- ANIA_03970 (kinesin family protein)
- ANIA_04867 (protein gcpC)
- ANIA_05116 (tubulin-folding cofactor B)
- ANIA_05126 (protein HookA)
- ANIA_05327 (dynamin family protein)
- ANIA_05343 (protein kinA)
- ANIA_05531 (putative tubulin-specific chaperone)
- ANIA_05873 (protein gcpB)
- ANIA_06187 (uncharacterized protein)
- ANIA_06341 (coronin)
- ANIA_06617 (GAS2 domain protein)
- ANIA_06875 (kinesin family protein)
- ANIA_06914 (EF-hand superfamily Ca2+-modulated protein)
- ANIA_07283 (cysteine-rich PDZ-binding protein)
- ANIA_08023 (dynamin-like GTPase VPS1)
- ANIA_08120 (protein gcpE)
- ANIA_08874 (dynamin-related GTPase DNM1)
- ANIA_10225 (uncharacterized protein)
- ANIA_10691 (putative dynamin GTPase)
- ANIA_10832 (Elongator subunit ELP2)
- ANIA_11104 (WASP family protein)
- bimC
- cdc31 (centrin)
- eb1 (microtubule-binding protein BIM1)
- kipA (protein kipA)
- kipB (kinesin family protein kipB)
- klpA
- ndc80
- nudE
- nudF (dynein regulator nudF)
- nudI (protein nudI)
- nuf2 (kinetochore-associated Ndc80 complex subunit NUF2)
- spc24
- stu1
- uncA (kinesin-3 motor protein uncA)
- uncB (kinesin-3 family protein uncB)

Identifier: GO:0015631
Parent terms: is a cytoskeletal protein binding
Child terms with annotated genes: microtubule binding (47); alpha-tubulin binding (2); gamma-tubulin binding (5); beta-tubulin binding (2)
